WP_NETRIN_UNC5B_SIGNALING
Homo sapiens, MSigDB 2026.2.Hs, WikiPathways

Netrin UNC5B signaling

Exact source: WP4747

Members (52):
- PRKCA (protein kinase C alpha)
- PTPN11 (protein tyrosine phosphatase non-receptor type 11)
- MAP2K1 (mitogen-activated protein kinase kinase 1)
- AKT1 (AKT serine/threonine kinase 1)
- MYF5 (myogenic factor 5)
- SELE (selectin E)
- COL1A1 (collagen type I alpha 1 chain)
- RHOA (ras homolog family member A)
- IL1A (interleukin 1 alpha)
- NTN4 (netrin 4)
- IL10 (interleukin 10)
- UNC5B (unc-5 netrin receptor B)
- MAPK3 (mitogen-activated protein kinase 3)
- VCAM1 (vascular cell adhesion molecule 1)
- PTK2B (protein tyrosine kinase 2 beta)
- CDH5 (cadherin 5)
- ROBO4 (roundabout guidance receptor 4)
- JUN (Jun proto-oncogene, AP-1 transcription factor subunit)
- CIP2A (cellular inhibitor of PP2A)
- TP53 (tumor protein p53)
- NTN1 (netrin 1)
- RLF (RLF zinc finger)
- PTPA (protein phosphatase 2 phosphatase activator)
- ARHGEF12 (Rho guanine nucleotide exchange factor 12)
- CASP3 (caspase 3)
- RAF1 (Raf-1 proto-oncogene, serine/threonine kinase)
- AGAP2 (ArfGAP with GTPase domain, ankyrin repeat and PH domain 2)
- PIK3CA (phosphatidylinositol-4,5-bisphosphate 3-kinase catalytic subunit alpha)
- INPP5D (inositol polyphosphate-5-phosphatase D)
- PLEKHH1 (pleckstrin homology, MyTH4 and FERM domain containing H1)
- FYN (FYN proto-oncogene, Src family tyrosine kinase)
- PPP1CA (protein phosphatase 1 catalytic subunit alpha)
- ITGB4 (integrin subunit beta 4)
- ICAM1 (intercellular adhesion molecule 1)
- DAPK1 (death associated protein kinase 1)
- SRC (SRC proto-oncogene, non-receptor tyrosine kinase)
- PTK2 (protein tyrosine kinase 2)
- CCN2 (cellular communication network factor 2)
- TNF (tumor necrosis factor)
- KDR (kinase insert domain receptor)
- ALPL (alkaline phosphatase, biomineralization associated)
- RGMA (repulsive guidance molecule BMP co-receptor a)
- NEO1 (neogenin 1)
- PPP2R1B (protein phosphatase 2 scaffold subunit Abeta)
- DCSTAMP (dendrocyte expressed seven transmembrane protein)
- CCL2 (C-C motif chemokine ligand 2)
- RAC1 (Rac family small GTPase 1)
- NTN3 (netrin 3)
- MAPK1 (mitogen-activated protein kinase 1)
- YAP1 (Yes1 associated transcriptional regulator)
- MAP2K2 (mitogen-activated protein kinase kinase 2)
- MAPK14 (mitogen-activated protein kinase 14)
